Organism: Homo sapiens
Source: Harmonizome dataset GO Biological Process Annotations
Set type: biological process
Association: gene-biological process associations from curated gene annotations
Measurement: association by literature curation

Genes (23):
CD27 TRIP6 TLR7 IL18R1 RBCK1 TNF IL23A TLR2 TLR4 CCL19 RHOA TNFSF14 EDA IL12B SPHK1 GREM1 EDAR TLR9 IL1B IL18 PTGS2 TLR3 NLRP12

Gene list: positive regulation of nf-kappab import into nucleus
Any process that activates or increases the frequency, rate or extent of transfer of NF-kappaB, a transcription factor for eukaryotic RNA polymerase II promoters, from the cytoplasm into the nucleus, across the nuclear membrane. (Gene Ontology, GO_0042346)
Link: http://amigo.geneontology.org/amigo/term/GO:0042346
